BRD1
Homo sapiens, miEAA, miRTarBase mature

microRNAs (5):
hsa-miR-221-3p hsa-miR-18a-3p hsa-miR-186-5p hsa-let-7g-5p hsa-miR-497-5p
